Organism: Homo sapiens
Source: miEAA, GO Annotations indirect mature

microRNAs (41):
hsa-let-7b-5p hsa-let-7e-5p hsa-miR-1-3p hsa-miR-124-3p hsa-miR-1250-3p hsa-miR-125b-5p hsa-miR-1305 hsa-miR-149-5p hsa-miR-16-5p hsa-miR-181a-5p hsa-miR-181b-5p hsa-miR-181c-5p hsa-miR-181d-5p hsa-miR-184 hsa-miR-191-5p hsa-miR-192-5p hsa-miR-193b-3p hsa-miR-208a-5p hsa-miR-208b-5p hsa-miR-26b-5p hsa-miR-30a-5p hsa-miR-30b-5p hsa-miR-30c-5p hsa-miR-30d-5p hsa-miR-30e-5p
hsa-miR-330-3p hsa-miR-335-5p hsa-miR-33a-5p hsa-miR-3613-3p hsa-miR-4422 hsa-miR-454-3p hsa-miR-4668-5p hsa-miR-4694-3p hsa-miR-4719 hsa-miR-4804-5p hsa-miR-484 hsa-miR-548e-5p hsa-miR-607 hsa-miR-615-3p hsa-miR-6715a-3p hsa-miR-93-5p

microRNA set: cyclic-GMP-AMP transmembrane import across plasma membrane (GO:0140361)
